Gene list: Autosomal recessive anterior segment dysgenesis ORPHA:519388
Species: Homo sapiens
Database: Enrichr library Orphanet Augmented 2021
Set type: genes associated with a disease
Resource: http://www.orphadata.org/

Genes (101):
- AC060834
- ADA2 (adenosine deaminase 2)
- ADAMTSL3 (ADAMTS like 3)
- APOL4 (apolipoprotein L4)
- ARSG (arylsulfatase G)
- ATP9B (ATPase phospholipid transporting 9B)
- ATXN3 (ataxin 3)
- BAZ2B (bromodomain adjacent to zinc finger domain 2B)
- BSND (barttin CLCNK type accessory subunit beta)
- C12orf76 (chromosome 12 open reading frame 76)
- C2orf81 (chromosome 2 open reading frame 81)
- C2orf92 (chromosome 2 open reading frame 92)
- C5AR2 (complement C5a receptor 2)
- CA5B (carbonic anhydrase 5B)
- CAPS (calcyphosine)
- CATIP (ciliogenesis associated TTC17 interacting protein)
- CATSPERG (catsper channel auxiliary subunit gamma)
- CCDC180 (coiled-coil domain containing 180)
- CCDC30 (coiled-coil domain containing 30)
- CDH23 (cadherin related 23)
- CFAP221 (cilia and flagella associated protein 221)
- CFAP69 (cilia and flagella associated protein 69)
- CFAP92 (cilia and flagella associated protein 92 (putative))
- CFLAR (CASP8 and FADD like apoptosis regulator)
- CLEC7A (C-type lectin domain containing 7A)
- CPAMD8 (C3 and PZP like alpha-2-macroglobulin domain containing 8)
- CSF3R (colony stimulating factor 3 receptor)
- DAPK2 (death associated protein kinase 2)
- DLEC1 (DLEC1 cilia and flagella associated protein)
- DMAC2L (distal membrane arm assembly component 2 like)
- DRC8 (dynein regulatory complex subunit 8)
- EFCAB12 (EF-hand calcium binding domain 12)
- F2RL3 (F2R like thrombin or trypsin receptor 3)
- FAM221A (family with sequence similarity 221 member A)
- FAM228B (family with sequence similarity 228 member B)
- FGF13 (fibroblast growth factor 13)
- GTF2IRD2 (GTF2I repeat domain containing 2)
- HIF3A (hypoxia inducible factor 3 subunit alpha)
- HINFP (histone H4 transcription factor)
- HNRNPA1P54 (heterogeneous nuclear ribonucleoprotein A1 pseudogene 54)
- KCNB1 (potassium voltage-gated channel subfamily B member 1)
- KCNE1 (potassium voltage-gated channel subfamily E regulatory subunit 1)
- KCNMB1 (potassium calcium-activated channel subfamily M regulatory beta subunit 1)
- KIAA2012 (KIAA2012)
- KLF8 (KLF transcription factor 8)
- KLRD1 (killer cell lectin like receptor D1)
- L3MBTL1 (L3MBTL histone methyl-lysine binding protein 1)
- LRRC74B (leucine rich repeat containing 74B)
- MPIG6B (megakaryocyte and platelet inhibitory receptor G6b)
- MPV17L (MPV17 mitochondrial inner membrane protein like)
- MROH7 (maestro heat like repeat family member 7)
- MTHFR (methylenetetrahydrofolate reductase)
- MYLK3 (myosin light chain kinase 3)
- MYO15A (myosin XVA)
- NAIP (NLR family apoptosis inhibitory protein)
- NEK5 (NIMA related kinase 5)
- NHSL2 (NHS like 2)
- NLRP12 (NLR family pyrin domain containing 12)
- PCDHA4 (protocadherin alpha 4)
- PLIN5 (perilipin 5)
- PLXDC2 (plexin domain containing 2)
- SEC14L5 (SEC14 like lipid binding 5)
- SEC14L6 (SEC14 like lipid binding 6)
- SHISA9 (shisa family member 9)
- SLC11A1 (solute carrier family 11 member 1)
- SLC15A2 (solute carrier family 15 member 2)
- SLC1A6 (solute carrier family 1 member 6)
- SLC24A4 (solute carrier family 24 member 4)
- SLC27A1 (solute carrier family 27 member 1)
- SLC35E3 (solute carrier family 35 member E3)
- SLC4A5 (solute carrier family 4 member 5)
- SSBP2 (single stranded DNA binding protein 2)
- STEAP4 (STEAP4 metalloreductase)
- TOGARAM2 (TOG array regulator of axonemal microtubules 2)
- TPTEP1 (TPTE pseudogene 1)
- TTC34 (tetratricopeptide repeat domain 34)
- USHBP1 (USH1 protein network component harmonin binding protein 1)
- VENTX (VENT homeobox)
- VWA5B1 (von Willebrand factor A domain containing 5B1)
- WDPCP (WD repeat containing planar cell polarity effector)
- WTIP (WT1 interacting protein)
- ZBTB8B (zinc finger and BTB domain containing 8B)
- ZC3H6 (zinc finger CCCH-type containing 6)
- ZDHHC15 (zDHHC palmitoyltransferase 15)
- ZMAT1 (zinc finger matrin-type 1)
- ZNF154 (zinc finger protein 154)
- ZNF26 (zinc finger protein 26)
- ZNF333 (zinc finger protein 333)
- ZNF347 (zinc finger protein 347)
- ZNF385C (zinc finger protein 385C)
- ZNF429 (zinc finger protein 429)
- ZNF471 (zinc finger protein 471)
- ZNF493 (zinc finger protein 493)
- ZNF506 (zinc finger protein 506)
- ZNF652 (zinc finger protein 652)
- ZNF665 (zinc finger protein 665)
- ZNF785 (zinc finger protein 785)
- ZNF793 (zinc finger protein 793)
- ZNF814 (zinc finger protein 814)
- ZNF83 (zinc finger protein 83)
- ZNF844 (zinc finger protein 844)
